Organism: Canis lupus familiaris
Source: Gene Ontology annotations
Aspect: biological process
Evidence codes: IEA electronic annotation; ISA sequence alignment

Genes annotated directly (2):
- ARRB2 (arrestin beta 2): involved in, IEA
- KCNMA1 (potassium calcium-activated channel subfamily M alpha 1): involved in, ISA PMID:8973172

GO term: adult walking behavior
The behavior of an adult relating to the progression of that organism along the ground by the process of lifting and setting down each leg.
Identifier: GO:0007628
Synonyms: adult walking behaviour
Parent terms: is a adult locomotory behavior; is a walking behavior
